# abnormal stomach glandular epithelium morphology

Organism: Mus musculus (genes given as human orthologs)
Source: Harmonizome dataset MPO Gene-Phenotype Associations
Set type: phenotype
Association: gene-phenotype associations from phenotyping studies of knockout mice
Measurement: association by various assays depending on phenotype

any structural anomaly of the gland-containing epithelial layer of the stomach (Mammalian Phenotype Ontology, MP_0000473)

Genes (17):
SLC9A2, KEAP1, AGR2, SLC26A9, HNF1A, KCNE2, VSIG1, SLC9A1, OCLN, SEC23B, HHIP, SHH, BHLHA15, SMAD4, SPDEF, SLC9A4, FOXL1

Link: http://www.informatics.jax.org/searches/Phat.cgi?id=MP:0000473
